granulocyte
Rattus norvegicus, TISSUES (Jensen lab), knowledge channel; confidence from 1 to 5

A polymorphonuclear white blood cell with granule-containingcytoplasm. In humans the granulocytes are also classified as polymorphonuclear leucocytes and are subdivided according to the staining properties of the granules into eosinophils, basophils and neutrophils, some invertebrate blood cells are also referred to, not very helpfully, as granulocytes.

Identifier: BTO:0000539
Parent terms: is a leukocyte
Child terms with annotated genes: neutrophil (1)
Aspect: BrendaTissueOBO

Genes annotated directly (1):
- Inhbb (inhibin subunit beta B): confidence 4, UniProtKB-RC

Further genes annotated to more specific terms (1):
C3
